# negative regulation of AIM2 inflammasome complex assembly

Organism: Homo sapiens
Source: Gene Ontology annotations
Aspect: biological process
Evidence codes: IDA direct assay

Any process that stops, prevents or reduces the frequency, rate or extent of AIM2 inflammasome complex assembly.

Genes annotated directly (3):
- IFI16 (interferon gamma inducible protein 16): involved in, IDA PMID:30104205
- PYDC5 (pyrin domain containing 5): involved in, IDA PMID:24531343
- TRIM11 (tripartite motif containing 11): involved in, IDA PMID:27498865

Identifier: GO:0140972
Parent terms: is a negative regulation of protein-containing complex assembly; is a regulation of AIM2 inflammasome complex assembly; part of negative regulation of inflammasome-mediated signaling pathway
Regulates: negatively regulates AIM2 inflammasome complex assembly
